Compounds and their targets, Probes & Drugs
Organism: Homo sapiens

PD230135: LMNA (biochemical pActivity 8.3)
PD230927: LMNA (biochemical pActivity 8.3)
PD231689: LMNA (biochemical pActivity 8.3)
PD232069: LMNA (biochemical pActivity 8.3)
PD233138: LMNA (biochemical pActivity 8.3)
PD227694: LMNA (biochemical pActivity 8.3); MAPT (biochemical pActivity 4.55)
PERILLIC ACID: LMNA (biochemical pActivity 8.35)
CL-900825: LMNA (biochemical pActivity 8.35)
PD226925: LMNA (biochemical pActivity 8.35)
PD229124: LMNA (biochemical pActivity 8.35)
PD229335: LMNA (biochemical pActivity 8.35)
PD231087: LMNA (biochemical pActivity 8.35)
PD226085: LMNA (biochemical pActivity 8.35); MAPT (biochemical pActivity 4.5)
PD233131: LMNA (biochemical pActivity 8.35); MAPT (biochemical pActivity 4.88)
PD230093: LMNA (biochemical pActivity 8.35); MAPT (biochemical pActivity 5.0)
PD233058: LMNA (biochemical pActivity 8.35); MAPT (biochemical pActivity 5.1)
PD226846: LMNA (biochemical pActivity 8.35); MAPT (biochemical pActivity 5.4)
PD229351: LMNA (biochemical pActivity 8.35); THRB (biochemical pActivity 5.0); TGR (biochemical pActivity 5.4)
PD233169: LMNA (biochemical pActivity 8.35); TP53 (biochemical pActivity 4.9)
PD132642: LMNA (biochemical pActivity 8.4)
PD148299: LMNA (biochemical pActivity 8.46)
PD225957: LMNA (biochemical pActivity 8.46)
PD230542: LMNA (biochemical pActivity 8.46)
PD226902: LMNA (biochemical pActivity 8.46); FTL (biochemical pActivity 5.05); ALDH1A1 (biochemical pActivity 4.4)
PD229919: LMNA (biochemical pActivity 8.46); MAPT (biochemical pActivity 4.5)
PD232748: LMNA (biochemical pActivity 8.46); MAPT (biochemical pActivity 4.75)
PD227443: LMNA (biochemical pActivity 8.46); RXFP1 (biochemical pActivity 4.4)
PD228479: LMNA (biochemical pActivity 8.46); TP53 (biochemical pActivity 4.95); MAPT (biochemical pActivity 5.95)
PD226070: LMNA (biochemical pActivity 8.49)
PD226164: LMNA (biochemical pActivity 8.49)
PD228578: LMNA (biochemical pActivity 8.49)
PD228769: LMNA (biochemical pActivity 8.49)
PD229822: LMNA (biochemical pActivity 8.49)
PD231005: LMNA (biochemical pActivity 8.49)
PD231361: LMNA (biochemical pActivity 8.49)
PD232607: LMNA (biochemical pActivity 8.49)
PD233953: LMNA (biochemical pActivity 8.49)
PD234010: LMNA (biochemical pActivity 8.49)
PD234028: LMNA (biochemical pActivity 8.49)
PD231522: LMNA (biochemical pActivity 8.49); FFP (biochemical pActivity 5.3); TDP1 (biochemical pActivity 4.85)
